iModulon: FapR iModulon
Species: Bacillus subtilis 168
Database: iModulonDB, dataset modulome
Regulator: FapR
Category: Misc. Metabolism
Overlap with the known regulon: precision 89%, recall 73%
Method: independent component analysis of an RNA expression compendium
Expression variance explained: 0.46%

Member genes:
- plsC (BSU_09540): acyl-ACP:1-acylglycerolphosphate acyltransferase [Lipid transport and metabolism]
- fabHB (BSU_10170): beta-ketoacyl-acyl carrier protein synthase III [Lipid transport and metabolism]
- fabHA (BSU_11330): beta-ketoacyl-acyl carrier protein synthase III [Lipid transport and metabolism]
- fabI (BSU_11720): enoyl-acyl carrier protein reductase [Lipid transport and metabolism]
- fapR (BSU_15880): transcriptional repressor [Transcription]
- plsX (BSU_15890): acyl-acyl carrier protein (ACP):phosphate acyltransferase [Lipid transport and metabolism]
- fabD (BSU_15900): malonyl CoA-acyl carrier protein transacylase [Lipid transport and metabolism]
- fabG (BSU_15910): beta-ketoacyl-acyl carrier protein reductase [Lipid transport and metabolism]
- yosU (BSU_20000): unknown
